Organism: Mus musculus
Source: Alliance of Genome Resources curated wild-type expression
Aspect: anatomical structure

Genes expressed here (9):
- Bmp4 (bone morphogenetic protein 4): (TS27, RNA in situ) PMID:25528224
- Shh (sonic hedgehog signaling molecule): (TS27, RNA in situ) PMID:25528224
- Rbfox3 (RNA binding protein, fox-1 homolog (C. elegans) 3): (TS27, immunohistochemistry) PMID:25528224
- Sst (somatostatin): (TS28, immunohistochemistry) PMID:11780120
- Plcb4 (phospholipase C, beta 4): (TS27, immunohistochemistry) PMID:17436294; (TS28, immunohistochemistry) PMID:17436294
- Pcdh10 (protocadherin 10): (TS28, knock-in reporter) PMID:31891184
- Plagl1 (pleiomorphic adenoma gene-like 1): (TS28, immunohistochemistry) PMID:21592321
- Epha4 (Eph receptor A4): (TS27, immunohistochemistry) PMID:10495276
- Ccnd1 (cyclin D1): (TS27, RNA in situ) PMID:25528224

Further genes annotated to more specific terms (23):
Fgf8, Acp2, Etv4, Fgf3, Efnb1, Aldoc, Efnb2, Epha3, Epha5, Foxp2, Fgf18, Calb1, Fgf5, Nrgn, Fgf10, Yap1, Efnb3, Epha7, Cntn1, Fgf7, Cdkn1b, Etv5, Fgf6

Structure: cerebellum vermis lobule
Identifier: EMAPA:35224
Parent terms: is a cerebellum lobule; part of cerebellum vermis
Child terms with annotated genes: cerebellum vermis lobule I (8); cerebellum vermis lobule II (8); cerebellum vermis lobule III (8); cerebellum vermis lobule IV (8); cerebellum vermis lobule IX (21); cerebellum vermis lobule V (11); cerebellum vermis lobule VI (19); cerebellum vermis lobule VII (22); cerebellum vermis lobule VIII (17); cerebellum vermis lobule X (11)
